# mitochondrial DNA depletion syndrome 19

Organism: Caenorhabditis elegans
Source: Alliance of Genome Resources disease annotations
Evidence codes: IEA electronic annotation

A mitochondrial DNA depletion syndrome that has material basis in compound heterozygous mutation in the SLC25A10 gene on chromosome 17q25.3.

Associated genes (1):
- slc-25A10 (Mitochondrial dicarboxylate carrier): implicated via orthology, IEA based on SLC25A10 (Hsa)

Identifier: DOID:0070450
Synonyms: MTDPS19; SLC25A10-RELATED CONDITION
Parent terms: is a autosomal recessive disease; is a mitochondrial DNA depletion syndrome
